Chronic vascular insufficiency of intestine
Homo sapiens, Enrichr library PheWeb 2019

Set type: genes mapped to variants associated with a trait
Resource: http://pheweb.sph.umich.edu/

Genes (15):
TPTE2 WDFY4 CNTN5 KAZN SPO11 LRP2 RYR2 PRDM2 CDH12 USP29 PLCB1 GPC5 RAE1 BMP7 CRY1
